GO term: negative regulation of DNA recombination
Species: Dictyostelium discoideum
Database: Gene Ontology annotations
Description: Any process that stops, prevents, or reduces the frequency, rate or extent of DNA recombination.
Identifier: GO:0045910
Synonyms: down regulation of DNA recombination; down-regulation of DNA recombination; downregulation of DNA recombination
Parent terms: is a regulation of DNA recombination; is a negative regulation of DNA metabolic process
Regulates: negatively regulates DNA recombination
Aspect: biological process
Evidence codes: IBA biological aspect of ancestor

Genes annotated directly (1):
- H1 (calmodulin-binding protein): involved in, IBA
